MUCL3 (Homo sapiens): relations recorded in MSigDB transcription factor motif sets

MUCL3 has its expression controlled by ELK1; GABPA; GABPB2; HAND1; JUN; MAZ; MECOM; NF1; NFE2L1; PTF1A; ZIC2; ZNF384.